GYPA
Homo sapiens, miEAA, miRTarBase mature

microRNAs (7):
hsa-miR-10a-3p, hsa-miR-20b-3p, hsa-miR-3137, hsa-miR-3686, hsa-miR-4320, hsa-miR-4778-5p, hsa-miR-944
